Disease: Hereditary myopathy with lactic acidosis due to ISCU deficiency
Species: Homo sapiens
Database: Orphanet rare diseases and associated genes
Description: A rare disorder of energy metabolism characterized clinically by myopathy with severe exercise intolerance, and biochemically by deficiencies of skeletal muscle mitochondrial respiratory chain enzymes, succinate dehydrogenase and aconitase.
Identifier: ORPHA:43115
Parent terms: is a Exercise intolerance with lactic acidosis; is a Metabolic myopathy

Associated genes (1):
- ISCU (iron-sulfur cluster assembly enzyme): disease-causing germline mutation(s), PMID:20301757
